Organism: Homo sapiens
Source: Harmonizome
Chemical-gene interactions curated from literature

N-(1-(4-fluoro-3-morpholin-4-ylphenyl)ethyl)-3-(4-fluorophenyl)acrylamide: KCNQ2
6-cyano-4-(N-ethylsulfonyl-N-methylamino)-3-hydroxy-2,2-dimethylchromane: KCNE1, KCNE3, KCNQ1
CGK 733: CDKN1A
2,4-dichlorophenoxyacetyl-S-acyl-CoA thioester: ALB
1-(3-(4-(3-chlorophenyl)-1-piperazinyl)propyl)-3,4-dihydro-5-methoxy-2(1H)-quinolinone: SIGMAR1
PB28 compound: ABCB1, AKT1, NFKBIA, NOS2
4,6-diamino-5-N-formamidopyrimidine: NEIL1
4'-(6,7-dimethoxy-3,4-dihydro-1H-isoquinolin-2-ylmethyl)biphenyl-4-ol: AKT1, NFKBIA, NOS2
2'-O-methyl-8-(4-chlorophenylthio)cAMP: TGFB1
Histone Deacetylase Inhibitors: PPP1R1B
  An EC 3.5.1.* (non-peptide linear amide C-N hydrolase) inhibitor that interferes with the function of histone deacetylase (EC 3.5.1.98). (Chemical Entities of Biological Interest Ontology, CHEBI_61115)
copper (II) diacetyl-di(N(4)-methylthiosemicarbazone): ALB
((dihydroindenyl)oxy)alkanoic acid: SLC12A5
3-(4-dimethylaminobenzylidene)-1,3-dihydroindol-2-one: NOS1
tryptamine-4,5-dione: GAPDH
5-(dimethylamino)-N-(3,4-dimethyl-5-isoxazolyl)-1-naphthalenesulfonamide: EDNRA, NOS2, NOS3, SOD2
propyl ether: GPT
2-dodecyl-6-methoxycyclohexa-2,5-diene-1,4-dione: AGER, RELA, TGFB1
2,3-bis(3'-hydroxybenzyl)butane-1,4-diol: CYP19A1, KDR, VEGFA
1-propyl-5-(3-p-tolylisoxazol-5-yl)-1,2,3,6-tetrahydropyridine: DRD1, MAPK1, MAPK3, SIGMAR1
potassium ferricyanide: CYP3A4
N(6)-benzoyl-cyclic AMP: ACTA2, CXCL8, MAPK1, MAPK3, VASP
1-Sarcosine-8-Isoleucine Angiotensin II: AGT
homocysteine thiolactone: CASP3, CXCL8
BPC96 peptide: MAPK1, MAPK3, TP53
zirconium oxide: TIMP1, TNF
K127 compound: ACHE, BCHE
5-nitro-6,7,8,9-tetrahydrobenzo(G)indole-2,3-dione-3-oxime: GRIK1, GRIK2
N-(2-methyl-4,5-bis(methylsulfonyl)benzoyl)guanidine: MAPK1, MAPK3
formamide: SLC14A1
  The simplest monocarboxylic acid amide, obtained by formal condensation of formic acid with ammonia. The parent of the class of formaldehydes. (Chemical Entities of Biological Interest Ontology, CHEBI_16397)
benzo(a)pyrene-7,8,9,10-tetrol: CYP1A1, CYP2S1

Collection: CTD Gene-Chemical Interactions
